Organism: Bos taurus
Source: Gene Ontology annotations
Aspect: biological process
Evidence codes: IEA electronic annotation; ISS sequence or structural similarity

Genes annotated directly (1):
- UCP2 (uncoupling protein 2): involved in, ISS; IEA

Further genes annotated to more specific terms (20):
- LRRC8B (leucine rich repeat containing 8 VRAC subunit B)
- LRRC8C (leucine rich repeat containing 8 VRAC subunit C)
- LRRC8E (leucine rich repeat containing 8 VRAC subunit E)
- SLC13A2 (solute carrier family 13 member 2)
- SLC13A5 (solute carrier family 13 member 5)
- SLC16A1 (solute carrier family 16 member 1)
- SLC1A1 (solute carrier family 1 member 1)
- SLC1A2 (solute carrier family 1 member 2)
- SLC1A3 (solute carrier family 1 member 3)
- SLC1A4 (solute carrier family 1 member 4)
- SLC1A5 (solute carrier family 1 member 5)
- SLC1A6 (solute carrier family 1 member 6)
- SLC1A7 (solute carrier family 1 member 7)
- SLC25A1 (solute carrier family 25 member 1)
- SLC25A10 (solute carrier family 25 member 10)
- SLC25A11 (solute carrier family 25 member 11)
- SLC25A12 (solute carrier family 25 member 12)
- SLC25A13 (solute carrier family 25 member 13)
- SLC25A22 (solute carrier family 25 member 22)
- SLC3A1 (solute carrier family 3 member 1)

GO term: C4-dicarboxylate transport
The directed movement of a C4-dicarboxylate into, out of or within a cell, or between cells, by means of some agent such as a transporter or pore. A C4-dicarboxylate is the anion of a dicarboxylic acid that contains four carbon atoms.
Identifier: GO:0015740
Parent terms: is a dicarboxylic acid transport
Child terms with annotated genes: oxaloacetate transport (2); fumarate transport (2); malate transport (3); succinate transport (4); aspartate transmembrane transport (15)
